RAB11FIP3
Homo sapiens, miEAA, miRTarBase mature

microRNAs (12):
hsa-miR-1277-5p hsa-miR-190a-3p hsa-miR-205-3p hsa-miR-223-5p hsa-miR-4672 hsa-miR-4789-5p hsa-miR-484 hsa-miR-5011-5p hsa-miR-511-3p hsa-miR-5580-3p hsa-miR-6516-3p hsa-miR-6768-5p
